# SDZ 210086

Organism: Homo sapiens
Source: Probes & Drugs

Targets (5):
- CHRM1 (cholinergic receptor muscarinic 1): biochemical pActivity 6.12
- CHRM2 (cholinergic receptor muscarinic 2): biochemical pActivity 4.6
- CHRM3 (cholinergic receptor muscarinic 3): biochemical pActivity 4.6
- CHRM4 (cholinergic receptor muscarinic 4): biochemical pActivity 4.6
- CHRM5 (cholinergic receptor muscarinic 5): biochemical pActivity 4.6
